Organism: Saccharomyces cerevisiae S288C
Source: Alliance of Genome Resources disease annotations
Evidence codes: IEA electronic annotation

Associated genes (1):
- ERG2 (C-8 sterol isomerase ERG2): implicated via orthology, IEA based on SIGMAR1 (Hsa)

Disease: autosomal recessive distal hereditary motor neuronopathy 2
A spinal muscular atrophy characterized by autosomal recessive inheritance of distal muscle weakness and muscle wasting primarily affecting the upper and lower limbswith onset typically in the first decade of life that has material basis in homozygous mutation in the SIGMAR1 gene on chromosome 9p13.
Identifier: DOID:0111065
Synonyms: autosomal recessive distal spinal muscular atrophy 2; dHMNJ; distal hereditary motor neuronopathy, Jerash type; distal hereditary motor neuropathy, autosomal recessive 2; distal hereditary motor neuropathy, Jerash type; distal motor neuropathy, Jerash type
Parent terms: is a autosomal recessive distal hereditary motor neuronopathy
